microRNA set: 17beta-estradiol (E2)
Species: Mus musculus
Database: miEAA, SM2miR mature

microRNAs (28):
mmu-miR-17-5p, mmu-miR-100-5p, mmu-miR-22-3p, mmu-miR-375-3p, mmu-miR-25-3p, mmu-miR-93-5p, mmu-miR-335-5p, mmu-miR-29c-3p, mmu-miR-103-3p, mmu-miR-20a-5p, mmu-miR-106a-5p, mmu-miR-129-2-3p, mmu-miR-181a-5p, mmu-miR-290a-5p, mmu-miR-363-3p, mmu-miR-21a-5p, mmu-miR-107-3p, mmu-miR-149-5p, mmu-miR-92a-3p, mmu-miR-99b-5p, mmu-miR-127-3p, mmu-miR-151-3p, mmu-miR-106b-5p, mmu-miR-181b-5p, mmu-miR-196a-5p,
mmu-miR-18a-5p, mmu-miR-148a-3p, mmu-miR-139-5p
